Organism: Bos taurus
Source: Gene Ontology annotations
Aspect: biological process
Evidence codes: IBA biological aspect of ancestor; IEA electronic annotation

Genes annotated directly (5):
- A0AAA9SBU1: involved in, IEA
- GNAQ (G protein subunit alpha q): involved in, IEA
- HTR1B (5-hydroxytryptamine receptor 1B): involved in, IEA
- HTR2A (5-hydroxytryptamine receptor 2A): involved in, IBA; IEA
- HTR2B (5-hydroxytryptamine receptor 2B): involved in, IBA; IEA

GO term: phospholipase C-activating serotonin receptor signaling pathway
A phospholipase C-activating receptor G protein-coupled receptor signaling pathway initiated by serotonin binding to its receptor on the surface of a target cell, and ending with the regulation of a downstream cellular process, e.g. transcription.
Identifier: GO:0007208
Parent terms: is a phospholipase C-activating G protein-coupled receptor signaling pathway; is a G protein-coupled serotonin receptor signaling pathway
